NCIH1693 LUNG TenPx08
Homo sapiens, Enrichr library CCLE Proteomics 2020

Set type: proteins with high abundance in a cell line or tissue by mass spectrometry
Resource: https://portals.broadinstitute.org/ccle

Genes (354):
ABCD4 ACE2 ACOT13 ADAM28 ADD1 ADD3 ADGRF1 ADRA2A AGO4 ALG14 ALG5 ALG6 ALG8 ALPL ANO6 ANOS1 APBB2 APLP2 APP ARHGAP42 ARID5A ARL10 ARL6IP1 ARSB ARSK
ARVCF ATP10D B4GALT6 B4GALT7 BCAP31 BLOC1S6 BRCC3 BRPF3 BTBD1 C10orf71 C11orf52 C1GALT1C1 C2 C5orf15 CADM1 CCDC127 CCDC167 CCDC90B CCN2 CDK5RAP3 CERS5 CHIC2 CLIP4 CLK4 CLN5
CLN8 CLTCL1 CLU COA1 COL6A6 COMT COX14 COX18 CRTAC1 CSNK1A1 CSNK2A2 CTBS CTSC CYBC1 CYP20A1 DAD1 DDX10 DDX23 DGLUCY DGUOK DHRS7 DHRS7B DHX40 DIABLO DMAP1
DNAJC10 DNAJC11 DNM3 DPAGT1 DPEP3 DPP10 DPY19L4 EBAG9 EDEM2 EEF1E1 ELAVL2 ELOVL7 ENPP4 ENPP5 ENTPD4 EPHX4 ERAP1 EXOC3 EZHIP FADS1 FADS2 FAF2 FAM3A FBXO10 FGFR3
FMC1 FOLH1 FUNDC2 GALC GALNS GALNT7 GAS1 GDE1 GDPD1 GM2A GOLGA7B GPBP1L1 GPRASP1 GPX8 GXYLT1 HAL HARS2 HDHD5 HEXA HFE HIRA HPSE HPX HSD17B11 HSPA13
HYAL2 IER3IP1 IFNAR1 IGDCC4 IGFBP3 IGSF1 IL1R2 IL37 IMMP1L INPP5K ITGA9 ITM2C KCNB2 KIF2A KRIT1 L1TD1 LAMP5 LARS1 LDAH LEPROT LETM1 LETMD1 LMAN1 LMAN2L LNPEP
LONP1 LRRC59 LRRC8B LSS MAN2B2 MANBA MAPK11 MAPK6 MARS1 MCUR1 ME3 MECP2 MED15 MED20 MED24 METAP1D MICOS10 MIEF2 MORF4L1 MPDU1 MPP3 MPP7 MRAS MTHFD1L MTPAP
MUCL3 MYH3 MYH6 MYLK3 MYO1C MYZAP NABP1 NCLN NDST1 NEGR1 NEMP2 NEU3 NEURL4 NKX2-3 NKX2-5 NLRX1 NME3 NOG NOS1 NOX5 NPR3 NSMF NTN1 OSTC P2RX4
PAFAH2 PAMR1 PBXIP1 PCDHB2 PCDHGB2 PCDHGB5 PCMTD2 PCYOX1L PEG10 PEMT PGAP1 PGRMC2 PGS1 PHACTR2 PI4KA PIGG PIGK PIGL PIGN PLA2G15 PLBD2 PLCXD1 PLD3 PLEKHA8 PLIN2
POFUT2 POGLUT3 POLG2 PRCP PRLR PTOV1 PTPRU PTRH2 RAB30 RAB7B RAD50 RNF11 RNF121 RNF130 RNF17 ROGDI ROMO1 RSPRY1 RTN3 RTN4IP1 SALL1 SARAF SC5D SCAMP1 SCO1
SDC2 SDC4 SDHC SDHD SEMA3D SEMA3E SERINC1 SGMS1 SGPL1 SHANK3 SIRT5 SLC10A7 SLC11A2 SLC1A6 SLC20A2 SLC25A12 SLC25A21 SLC25A4 SLC26A2 SLC30A5 SLC35A3 SLC35A5 SLC37A4 SLC38A9 SLC39A10
SLC45A2 SLC5A3 SLIT3 SLITRK5 SMPD1 SNAI2 SNAP29 SNX14 SPPL3 SRD5A3 STAG3 STK31 SURF1 SVIL SVIP SYCE1 SYS1 TAPT1 TEX9 TGFB2 TIAM2 TIGD5 TLCD4 TMBIM6 TMED1
TMED5 TMEM11 TMEM120B TMEM126A TMEM143 TMEM14C TMEM161B TMEM165 TMEM167A TMEM208 TMEM222 TMEM223 TMEM245 TMEM260 TMEM267 TMEM94 TMPRSS11E TMX3 TRMT2A TTC12 TXNRD2 UBE2J1 UBE4A UBXN4 UGT8
UPK3BL1 USP51 UTRN VEPH1 VMA12 VMP1 VOPP1 VPS54 VTI1A WLS YAF2 YIF1A YIF1B YIPF1 YIPF5 ZBTB34 ZCRB1 ZDHHC24 ZDHHC4 ZNF331 ZNF595 ZNF606 ZNF652 ZNF66 ZNF710
ZNF84 ZSCAN20 ZSCAN31 ZSWIM3
